# mitochondrial protein quality control

Organism: Saccharomyces cerevisiae S288C
Source: Gene Ontology annotations
Aspect: biological process
Evidence codes: IDA direct assay; IEA electronic annotation; IGI genetic interaction; IMP mutant phenotype

The chemical reactions and pathways resulting in the breakdown of misfolded proteins in the mitochondrion, which are targeted for degradation.

Genes annotated directly (7):
- PTH2 (aminoacyl-tRNA hydrolase): involved in, IMP PMID:41118763
- AFG1 (Afg1p): involved in, IMP PMID:17430883
- SSC1 (Hsp70 family ATPase SSC1): involved in, IDA (part of response to misfolded protein) PMID:41955108
- MGR3 (Mgr3p): involved in, IMP PMID:18843051
- YME1 (i-AAA protease YME1): involved in, IMP PMID:18843051; IEA
- PIM1 (ATP-dependent Lon protease PIM1): involved in, IMP PMID:16336126; IGI with SSC1 PMID:7957078; IMP PMID:7957078; IEA
- OMA1 (metalloendopeptidase): involved in, IMP PMID:12963738

Identifier: GO:0141164
Parent terms: is a protein quality control for misfolded or incompletely synthesized proteins
